Organism: Rattus norvegicus
Source: Rat Genome Database disease ontology annotations
Evidence codes: ISO sequence orthology

Genes annotated directly (1):
- Pde10a (phosphodiesterase 10A): ISO from OMIM; ISO from ClinVar PMID:25741868

Disease: Infantile-Onset Limb and Orofacial Dyskinesia
An autosomal recessive neurologic disorder characterized by delayed motor development and onset of a hyperkinetic movement disorder in the first year of life. The disorder results in impaired walking and orofacial dyskinesia with difficulty talking. (OMIM)
Identifier: DOID:9004996
Synonyms: INFANTILE-ONSET GENERALIZED DYSKINESIA WITH OROFACIAL INVOLVEMENT; IOLOD
Parent terms: is a Hyperkinesis; is a Dyskinesias
